Organism: Escherichia coli K-12 MG1655
Source: iModulonDB, dataset modulome
Method: independent component analysis of an RNA expression compendium
Expression variance explained: 0.14%

Member genes:
- putP (b1015): proline:Na(+) symporter [Inorganic ion transport and metabolism]
- paaZ (b1387): oxepin-CoA hydrolase/3-oxo-5,6-dehydrosuberyl-CoA semialdehyde dehydrogenase [Energy production and conversion]
- paaA (b1388): phenylacetyl-CoA 1,2-epoxidase, monooxygenase subunit [Function unknown]
- paaB (b1389): phenylacetyl-CoA 1,2-epoxidase subunit B [Secondary metabolites biosynthesis, transport, and catabolism]
- paaC (b1390): phenylacetyl-CoA 1,2-epoxidase, structural subunit [Function unknown]
- paaD (b1391): phenylacetate degradation protein [Replication, recombination and repair]
- paaE (b1392): phenylacetyl-CoA 1,2-epoxidase, reductase subunit [Energy production and conversion]
- paaF (b1393): putative 2,3-dehydroadipyl-CoA hydratase [Lipid transport and metabolism]
- paaG (b1394): putative ring 1,2-epoxyphenylacetyl-CoA isomerase (oxepin-CoA forming) [Lipid transport and metabolism]
- paaH (b1395): 3-hydroxyadipyl-CoA dehydrogenase [Lipid transport and metabolism]
- paaI (b1396): phenylacetyl-CoA thioesterase [Secondary metabolites biosynthesis, transport, and catabolism]
- paaJ (b1397): beta-ketoadipyl-CoA thiolase [Lipid transport and metabolism]

iModulon: PaaX iModulon
Regulator: Crp+IHF+PaaX+SlyA
Function: Phenylacetic acid transport and catabolism
Category: Carbon Metabolism
Overlap with the known regulon: precision 83%, recall 91%
